Organism: Drosophila melanogaster
Source: FlyEnrichr library GO Biological Process 2018
Set type: genes annotated to a Gene Ontology biological process

Genes (37):
- AP-2alpha (Adaptor Protein complex 2, alpha subunit)
- Arf1 (ADP ribosylation factor 1)
- Arf4 (ADP ribosylation factor 4)
- Arf6 (ADP ribosylation factor 6)
- Arl1 (ADP ribosylation factor-like 1)
- Arl2 (ADP ribosylation factor-like 2)
- BicD (Bicaudal D)
- CASK (CASK)
- Dab (Disabled)
- Dap160 (Dynamin associated protein 160)
- Drp1 (Dynamin related protein 1)
- EndoA (Endophilin A)
- Eps-15 (Epidermal growth factor receptor pathway substrate clone 15)
- fwe (flower)
- lap (like-AP180)
- lqf (liquid facets)
- lqfR (liquid facets-Related)
- Lrrk (Leucine-rich repeat kinase)
- Nlg3 (Neuroligin 3)
- Nrx-1 (Neurexin 1)
- Rab11 (Rab11)
- Rab5 (Rab5)
- sfl (sulfateless)
- shi (shibire)
- spin (spinster)
- Stam (Signal transducing adaptor molecule)
- stj (straightjacket)
- stmA (stambha A)
- stnA (stoned A)
- stnB (stoned B)
- Synd (Syndapin)
- Synj (Synaptojanin)
- Syt1 (Synaptotagmin 1)
- ttv (tout-velu)
- tweek (tweek)
- twf (twinfilin)
- Vps35 (Vacuolar protein sorting 35)

Gene set: synaptic vesicle endocytosis (GO:0048488)
